Organism: Homo sapiens
Source: Enrichr library GTEx Tissues V8 2023
Set type: genes expressed above or below average in a tissue or tissue sample
Resource: https://gtexportal.org/home/

Up-regulated or higher (100):
AADAC ABCB1 ABCC3 ABCF3 ADGRV1 AKAP7 AKR1B1 ALAD ALAS1 AMHR2 AOX1 APOE AS3MT ASB4 C2CD2 C4B CELA1 CIMIP2B CLRN1 CREBL2 CTNNAL1 CTSA CYB561A3 CYB5B CYP11A1
CYP11B1 CYP17A1 CYP21A2 DDB1 DEXI DHCR24 DLK1 DUSP16 EPHX1 FAM43B FDX1 FDXR FNDC4 GALM GNPTG GNS GSTA1 GSTA3 GSTA4 HDHD3 HSD3B2 IDH1 IFITM10 KCNJ5 KCNK3
KCNN2 KCNQ1 KCTD14 KIAA1958 KLHL4 LONP1 LRRC61 MAP3K15 MAP3K5 MC2R MCOLN3 MGARP MRAP MRPL33 NR0B1 NR5A1 PAPSS2 PEBP1 PEX3 PLBD2 PORCN QPRT RARRES2 RBBP7 RDX
RGN RMDN2 SCARB1 SEMA6A SERPINA5 SLC16A9 SLC23A2 SLC40A1 SLC47A1 SLC8B1 SNTB1 SOAT1 SREBF1 STAR TBC1D4 TBC1D8B TBX3 TKFC TM7SF2 TMEM150C TPD52L1 WHRN ZNF275 ZNF280A ZSWIM5

Gene list: Adrenal Gland Male 50-59
